Organism: Homo sapiens
Source: ChEA3 tissue library, osteoblast
Content: genes co-expressed with the factor in samples of this tissue

Co-expressed genes (300):
H6PD, NUMA1, GSE1, ABL1, SNX33, SIN3A, TSHZ1, CLSTN1, CMYA5, TOB2, TUB, KAT6B, RUNX1, PRDM1, SLC16A2, UBE3B, MYO18A, CABIN1, KDM2A, SIK3, MIDEAS, ID2, EHBP1, PDE4B, ELL2,
SMG6, PARP3, FAM13A, ERMAP, STK35, FAM168A, FGFR1, ADAMTSL4, ISLR, SRGAP1, PTGR3, PHF21A, SMARCA2, SLC12A7, NDNF, RAB40A, MAP3K4, POFUT4, SEMA4B, RALGAPA2, TSKU, EPB41L1, RALGDS, C14orf132, ZNF395,
ELL, SERPING1, USP30, ZBTB4, CIC, SLC5A3, ROBO1, ERMP1, NFATC4, IGFBP3, TMEM94, SMAD6, RBM33, CRAT, WDTC1, ZMYM3, ALKBH5, ELFN2, SLC9A8, KDM6B, B4GALT1, NFIC, IFT172, ERLIN2, PENK,
ARNT, PTGES, BICRAL, CTF1, TM9SF4, ABCB6, ADCY4, GGT1, TGFBR3, RP11-474D14.2, HSD3B7, MXI1, NBL1, ERGIC1, RPRD1B, CRLF1, CRTC1, GPAM, HUWE1, CASP8, MATN2, GTF2IRD1, FAM193A, EFS, TCF4,
KAT6A, ANG, DLX3, CHD2, LRP1, SNX27, CES2, CBX7, CLASP1, CDK19, ZBTB38, EVC, GLI3, CFAP44, SCAP, SLC16A5, SMOC1, HEATR6, SLC9A9, ACSS3, PRCP, ALDH3B1, PRELP, ZER1, RNF24,
AGPAT4, IFT140, METRNL, BARX1, DUSP1, KDM4B, ARAP1, FAM197Y8, A4GALT, SYT11, PPL, POLM, GPR146, CAT, R3HDM2, SMARCC2, NDRG1, TMEM143, NYNRIN, CDON, BTBD2, SRCAP, CUL7, C1RL, GLG1,
RAB20, DUX4L16, VPS39, TSKS, CPA6, MMP19, MEGF8, DBP, MBTPS1, LXN, JUNB, RECK, HOXA4, B3GNT9, SLC27A1, MED12, SLC13A4, GNRH1, RP11-903H12.5, RIPK3, HOXC10, SARM1, S100B, BCL6, PITX1,
SMIM10L2A, SP1, WNT11, EGLN1, ANPEP, DIPK2A, AASDH, FNDC3A, CCNG2, SELENBP1, HOXC6, ARID1B, TP53BP1, TCF20, KCTD11, BRD3OS, KMT2E, AGAP5, BDKRB2, STEAP2, APH1B, GRAMD4, LRRK2, PRPF40B, PRRC2B,
SLC35E2B, ACVR1B, C4A, RXRA, CTSF, KIAA1614, PCTP, PTGS1, PIGCP1, ADD1, DGAT2, RARA, TRH, ZBTB7A, RPL23AP30, FRMPD4, IRS1, KHNYN, GAA, TIMP3, LBH, KCNQ3, RBL2, HLA-G, UBE2R2,
TRRAP, MLLT1, MTCYBP7, CTB-60B18.22, AKT2, TNKS, BNIP3L, GFRA1, LMO4, HOXA5, KMT2A, PARM1, CD68, GDPD5, CLMP, SPIDR, LAMB2, PCNT, IGSF9B, ANKRD53, VWA1, MECP2, RP6-186E3.1, CST8, BBS1,
GARNL3, EIF4EBP2, MZB1, FBLN7, HOXA3, SLCO3A1, HLA-J, BTG1, PPP1R3G, GRIA1, PGRMC1, KIRREL1, RP11-441M10.1, HP1BP3, IPMK, SPAG4, ZBTB8OSP1, PLEC, PABPC4, PRRT2, SFTPD, NISCH, ALK, DHRS3, CDA,
NLGN1, KRT8P47, ANKRD65, NME9, MAP3K12, ATXN7, CLU, CREBBP, OSBPL3, POGZ, ZFP41, TNRC18, CHMP1B2P, RASA2, OR1Q1, CICP14, CUL9, RP11-491H9.4, DNAJC14, RP11-1G11.2, TCEA3, CAPN5, CHD6, SLC2A5, CEP126

Transcription factor: FOSL2 (FOS like 2, AP-1 transcription factor subunit)
